Organism: Gallus gallus
Source: Gene Ontology annotations
Aspect: molecular function
Evidence codes: IBA biological aspect of ancestor; IEA electronic annotation; ISA sequence alignment; ISS sequence or structural similarity

Genes annotated directly (3):
- ATVR1: enables, IEA; ISA PMID:10885742
- CSNK1E: enables, IEA; ISS
- FYN: enables, IEA; ISS

Genes annotated directly: enables, IEA (387):
MARK1 PRPF4B MYO3A MET GUCY2D MAPKAPK5 STK32A SIK2 NIM1K STK36 LCK FGR STK11 ATM ZAP70 LOC431640 FAM20C SGK2 PLK4 LRRK2 SRPK1 LOC100857512 TTK PLK3 DYRK2
ICK TRIM24 WEE1 PHKG1 CDK3 TGFBR2 STK17B NEK2 STK31 CDK13 NTRK3 LATS2 CWF19L1 NEK7 MAPK10 CAMKK1 BMX PIM1 MUSK PRKCE PDPK1 EPHA5 CAMK2D CAMK1D NTRK1
PRKX CDC42BPB LOC107050335 CLK3 DSTYK PRKAA1 A0A8V0YXK2 CDC42BPA PRKCH FGFR4 RPS6KA2 MAP3K3 DYRK1A YES1 TIE1 BMPR1A CAMK2G FLT4 FGFR1 MAP3K13 LTK SRC CSNK1D PRKACA NEK3
RPS6KA3 MARK3 ABL1 PTK6 CDK7 STK40 PTK7 MAK PRKG1 RPS6KB1 MAPK9 ERBB4 DCLK1 CAMK4L MYO18B INSRR MAP3K12 DAPK2 RIPK2 RPS6KA1 LIMK1 AAK1 UHMK1 PAK1 MAP3K4
MTOR STK10 STK38L LYN RPS6KB2 MAP3K8 ACVR2B NUAK2 CDK15 GRK6 NEK6 CDK8 GUCY2C ULK2 PRKCZ EPHA2 AURKB RAF1 STK26 FLT3 MAPK3 STK32C PRKCQ LATS1 FRK
PKDCCA TNIK RIPK4 RET GSK3A MERTK ACVRL1 NRBP1 STK4 SRPK2 WEE2 RIPK1 PDK1 MAP3K7 NUAK1 STK17A MKNK2 ITK PRKCA PSKH1 MYLK3 ATR MAP3K15 EPHB6 PRKD1
EIF2AK1 AXL FER MAP2K1 ACVR2A AKT1 RASSF2 GSG2 MAPK4 MAP3K1 MYLK4 CSNK1G2 KIT PRKCI EPHA4 TYK2 MAP2K4 MAPK15 A0A8V0XEA3 DCLK2 CDK1 ROR1 MAP3K14 LOC107055115 TAOK1
MAP2K6 CLK2 SLK DAPK1 PKN3 LIMK2 CDKL5 MAPK8 RPS6KA6 NEK4 TSSK6 RPS6KA5 CAMK2B PDGFRA TESK1 CLK1 KALRN DCLK3 PIK3R4 PRKDC AATK CSNK2A2 VRK2 PRKACB MMD2
CHEK1 ROR2 DDR2L TEC EIF2AK3 BMPR1B LOC107050692 BCKDK FLT1 MYLKSML HCK PRKCD DDR1 PAK2 MAPKAPK3 MAP2K2 PRKCB SBK2 CDK18 TEK SYK ROCK1 STK32B EPHB2 JAK2
A0A8V0ZRX3 ULK1 HUNK ERN2 ERN1 VEGFRKDRL LOC101750560 NEK9 MYLK CDC2L1 JAK3 SNRK CSNK1A1 TLK1 PAK4 STK16 PIM3 SIK3 DYRK3 NME7 TNNI3K MASTL MLK4 MELK MOK
OBSCN CDK2 EPHB1 GRK4 SETD6 MAP2K5 BMP2K PRKAA2 MKNK1 MST1R NEK10 ULK3 TEX14 IGF1R MAP3K6 CDK5 PXK PAK3 CDK17 NLK STK25 EPHA3 DAPK3 CDK14 TNK2
MAST3 ACVR1C STYK1 ABL2 WNK1 CHEK2 EIF2AK2 FGFR2 CDK9 PLK2 A0A8V1AH12 SIK1 NTRK2 GRK2 CHUK GRK7 CSNK2A1 TXK BLK MYO3B TGFBR1 SGK3 CIT BRAF HIPK2
MYLK2 CSNK1G1 RYK EPHB3 WNK4 ERBB2 EPHA10 PRKD3 NRK PDK4 VRK3 BTK WNK2 EPHA1 TLK2 ACVR1B EPHA6 PDGFRB SBK3 CDK10 PTK2B MATK FGFR3 FES PINK1
DDR2 CAMK4 POMK PKN2 INSR NEK8 CDK6 CDKL1 A0A8V0YD92 PASK A0A8V0ZUU8 ROCK2 TRIO HIPK3 CAMK1G CSF1R PBK LOC100858386 CDK19 JAK1 CDC7 ERBB3 MAP4K4 CLK4 LOC427783
MLKL NPR2 HIPK1 EPHA7 IKBKE ALK SBK1 STK38 KDR EIF2AK4 ANKK1 CAMK2A VRK1 BRSK1 MAPKAPK2 CDK12 TESK2 SGK1 MAST2 EPHA8 PTK2 PRKG2 TGFBR2L MAST4 CAMKK2
CSK EGFR MAP2K3 AKT3 PLK1 GAK PDK3 ROS1 MAP3K5 CDKL2 LOC107050147 TSSK6L

Genes annotated directly: enables, IEA; IBA (20):
BUB1 ILK KSR1 KSR2 LMTK2 LOC426385 MAP3K19 MAP3K20 MAP3K9 MOS NEK1 NEK11 NEK5 PDIK1L PEAK1 PRAG1 RIOK2 SGK494 SPEG STK35

Genes annotated directly: enables, IBA (4):
- GRK5
- LRRK1
- MYOT (myotilin)
- MYPN (myopalladin)

Genes annotated directly: enables, IBA; IEA (4):
A0A8V0YTN5, A0A8V0YTP2, BUB1B, MAP3K2

Shown not to apply (2):
- RPS6KL1: enables, IBA
- RPS6KC1: enables, IBA

Further genes annotated to more specific terms (62):
- MAPK12
- SOSTDC1 (sclerostin domain containing 1)
- TOP1 (DNA topoisomerase I)
- TSSK3
- TBK1
- MLST8 (MTOR associated protein, LST8 homolog)
- MAPK14
- BCR (BCR activator of RhoGEF and GTPase)
- STK39
- ALPK1
- LOC107055388
- PIK3CA (phosphatidylinositol-4,5-bisphosphate 3-kinase catalytic subunit alpha)
- ABR (ABR activator of RhoGEF and GTPase)
- STK24
- OXSR1 (oxidative stress responsive 1)
- PAK6
- CPNE3 (copine 3)
- BMPR2 (bone morphogenetic protein receptor type 2)
- DGKQ
- CAMK1
- EEF2K
- PIK3CB (phosphatidylinositol-4,5-bisphosphate 3-kinase catalytic subunit beta)
- BAZ1B (bromodomain adjacent to zinc finger domain 1B)
- NRP1 (neuropilin 1)
- STK3
- TTBK2
- SMG1
- CIITA (class II major histocompatibility complex transactivator)
- MAPK11
- BRD2 (bromodomain containing 2)
- FGFRL1 (fibroblast growth factor receptor-like 1)
- LOC101751669 (hemojuvelin-like)
- TTBK1
- E1BWT0
- PKDCCB
- PIK3CG (phosphatidylinositol-4,5-bisphosphate 3-kinase catalytic subunit gamma)
- HTATIP2 (HIV-1 Tat interactive protein 2)
- HOMER2 (homer scaffolding protein 2)
- NRP2 (neuropilin 2)
- PIKFYVE
- MYO3AL (myosin IIIA-like)
- TAF1 (TATA-box binding protein associated factor 1)
- CCND3 (cyclin D3)
- PCK1 (phosphoenolpyruvate carboxykinase 1)
- CASK
- EFEMP1 (EGF containing fibulin like extracellular matrix protein 1)
- MAP4K3
- MAP4K5
- ALPK2
- RPTOR (regulatory associated protein of MTOR complex 1)
- CCNK (cyclin K)
- PAK5
- TAOK3
- STKLD1
- RIOK1
- DCAF1 (DDB1 and CUL4 associated factor 1)
- DIPK1C
- IRAK4
- MAPK13
- MAPKAP1
- RIOK3
- ALPK3

GO term: protein kinase activity
Catalysis of the phosphorylation of an amino acid residue in a protein, usually according to the reaction: a protein + ATP = a phosphoprotein + ADP.
Identifier: GO:0004672
Parent terms: is a kinase activity; is a phosphotransferase activity, alcohol group as acceptor; is a catalytic activity, acting on a protein
Child terms with annotated genes: protein serine/threonine kinase activity (367); protein serine/threonine/tyrosine kinase activity (23); protein tyrosine kinase activity (119); transmembrane receptor protein kinase activity (71); histone kinase activity (18); beta-adrenergic receptor kinase activity (4); cyclin-dependent protein kinase activity (22); protein serine kinase activity (using GTP as donor) (1); protein serine kinase activity (44)
